kita
Danio rerio, FishEnrichr library GO Biological Process 2018

Set type: genes annotated to a Gene Ontology biological process

Genes (53):
- ankrd6b (ankyrin repeat domain 6b)
- bloc1s2 (biogenesis of lysosomal organelles complex 1 subunit 2)
- btk (Bruton tyrosine kinase)
- churc1 (churchill domain containing 1)
- cisha (cytokine inducible SH2 containing protein a)
- cnot1 (CCR4-NOT transcription complex, subunit 1)
- crhbp (corticotropin releasing hormone binding protein)
- ddr1 (discoidin domain receptor tyrosine kinase 1)
- ddr2a (discoidin domain receptor tyrosine kinase 2a)
- ddr2b (discoidin domain receptor tyrosine kinase 2b)
- dkk1b (dickkopf WNT signaling pathway inhibitor 1b)
- ek1 (eph-like kinase 1)
- ephb2a (eph receptor B2a)
- ephb2b (eph receptor B2b)
- erbb2 (erb-b2 receptor tyrosine kinase 2)
- fgfr1a (fibroblast growth factor receptor 1a)
- fgfr1b (fibroblast growth factor receptor 1b)
- fgfr2 (fibroblast growth factor receptor 2)
- fgfr3 (fibroblast growth factor receptor 3)
- fgfr4 (fibroblast growth factor receptor 4)
- flt1 (fms related receptor tyrosine kinase 1)
- flt3 (fms related receptor tyrosine kinase 3)
- flt4 (fms related receptor tyrosine kinase 4)
- foxc1a (forkhead box C1a)
- frmd8 (FERM domain containing 8)
- gatad2b (GATA zinc finger domain containing 2B)
- gpx4b (glutathione peroxidase 4b)
- hhip (hedgehog interacting protein)
- il17rd (interleukin 17 receptor D)
- jupa (junction plakoglobin a)
- kdr (kinase insert domain receptor (a type III receptor tyrosine kinase))
- kitb (KIT proto-oncogene, receptor tyrosine kinase b)
- leprot (leptin receptor overlapping transcript)
- mgrn1a (mahogunin, ring finger 1a)
- mst1ra (macrophage stimulating 1 receptor a)
- mst1rb (macrophage stimulating 1 receptor b)
- nlk1 (nemo-like kinase, type 1)
- notum1a (notum, palmitoleoyl-protein carboxylesterase a)
- notum1b (notum, palmitoleoyl-protein carboxylesterase b)
- pdgfra (platelet-derived growth factor receptor, alpha polypeptide)
- prr7 (proline rich 7 (synaptic))
- ptch1 (patched 1)
- ptch2 (patched 2)
- si:ch73-40a2
- socs2 (suppressor of cytokine signaling 2)
- tcf7l1a (transcription factor 7 like 1a)
- tcima (transcriptional and immune response regulator a)
- tollip (toll interacting protein)
- tsc1a (TSC complex subunit 1a)
- tsc1b (TSC complex subunit 1b)
- tyro3 (TYRO3 protein tyrosine kinase)
- wwtr1 (WW domain containing transcription regulator 1)
- zeb2a (zinc finger E-box binding homeobox 2a)
